Disease: familial melanoma
Species: Drosophila melanogaster
Database: Alliance of Genome Resources disease annotations
Identifier: DOID:6846
Synonyms: CMM; DNS; hereditary cutaneous melanoma; hereditary dysplastic nevus syndrome; MLM
Parent terms: is a melanoma; is a skin melanoma
Evidence codes: IEA electronic annotation

Associated genes (5):
- Cdk4 (Cyclin-dependent kinase 4): implicated via orthology, IEA based on CDK4 (Hsa)
- Lkb1 (Lkb1 kinase): implicated via orthology, IEA based on STK11 (Hsa)
- Mitf (mitf): implicated via orthology, IEA based on MITF (Hsa)
- Raf (Raf oncogene): implicated via orthology, IEA based on BRAF (Hsa)
- spn-B (spindle B): implicated via orthology, IEA based on XRCC3 (Hsa)
